SU-DHL-8
Homo sapiens, Harmonizome dataset COSMIC Cell Line Gene CNV Profiles

cell line derived from haematopoietic_and_lymphoid_tissue (Cancer Cell Line Encyclopedia)

Set type: cell line
Association: gene-cell line associations by copy number variation of gene across cell lines
Measurement: copy number variation by microarray

High copy number (54):
- TBCC (tubulin folding cofactor C)
- PRPH2 (peripherin 2)
- ATP6V0CP3 (ATPase H+ transporting V0 subunit c pseudogene 3)
- BICRAL (BICRA like chromatin remodeling complex associated protein)
- PEX39 (peroxisomal biogenesis factor 39)
- RPL7L1 (ribosomal protein L7 like 1)
- BTBD9 (BTB domain containing 9)
- TREM1 (triggering receptor expressed on myeloid cells 1)
- TREM2 (triggering receptor expressed on myeloid cells 2)
- TREML1 (triggering receptor expressed on myeloid cells like 1)
- TREML2 (triggering receptor expressed on myeloid cells like 2)
- ADCY10P1 (ADCY10 pseudogene 1)
- TSPO2 (translocator protein 2)
- UBR2 (ubiquitin protein ligase E3 component n-recognin 2)
- UNC5CL (unc-5 family C-terminal like)
- TREML4 (triggering receptor expressed on myeloid cells like 4)
- TREML5P (triggering receptor expressed on myeloid cells like 5, pseudogene)
- TREML3P (triggering receptor expressed on myeloid cells like 3, pseudogene)
- APOBEC2 (apolipoprotein B mRNA editing enzyme catalytic subunit 2)
- NFYA (nuclear transcription factor Y subunit alpha)
- OARD1 (O-acyl-ADP-ribose deacylase 1)
- GLO1 (glyoxalase I)
- TDRG1 (testis development regulator, piRNA precursor)
- KCNK5 (potassium two pore domain channel subfamily K member 5)
- NCR2 (natural cytotoxicity triggering receptor 2)
- FRS3 (fibroblast growth factor receptor substrate 3)
- LINC00951 (long independently transcribed non-coding RNA 951)
- PGC (progastricsin)
- LRFN2 (leucine rich repeat and fibronectin type III domain containing 2)
- LOC100131047
- PRICKLE4 (prickle planar cell polarity protein 4)
- MIR4641 (microRNA 4641)
- TOMM6 (translocase of outer mitochondrial membrane 6)
- KCNK16 (potassium two pore domain channel subfamily K member 16)
- KCNK17 (potassium two pore domain channel subfamily K member 17)
- SAYSD1 (SAYSVFN motif domain containing 1)
- DNAH8 (dynein axonemal heavy chain 8)
- MDFI (MyoD family inhibitor)
- TRERF1 (transcriptional regulating factor 1)
- FOXP4 (forkhead box P4)
- GLP1R (glucagon like peptide 1 receptor)
- TFEB (transcription factor EB)
- USP49 (ubiquitin specific peptidase 49)
- GUCA1B (guanylate cyclase activator 1B)
- DAAM2 (dishevelled associated activator of morphogenesis 2)
- MOCS1 (molybdenum cofactor synthesis 1)
- BYSL (bystin like)
- MRPS10 (mitochondrial ribosomal protein S10)
- C6orf132 (chromosome 6 open reading frame 132)
- MED20 (mediator complex subunit 20)
- GUCA1A (guanylate cyclase activator 1A)
- TAF8 (TATA-box binding protein associated factor 8)
- KIF6 (kinesin family member 6)
- CCND3 (cyclin D3)

Low copy number (8):
- SERTM2 (serine rich and transmembrane domain containing 2)
- IGHE (immunoglobulin heavy constant epsilon)
- FAM30A (family with sequence similarity 30 member A)
- IGHD (immunoglobulin heavy constant delta)
- LINC00221 (long independently transcribed non-coding RNA 221)
- LINC00226 (long independently transcribed non-coding RNA 226)
- IGHG1 (immunoglobulin heavy constant gamma 1 (G1m marker))
- ADAM6 (ADAM metallopeptidase domain 6 (pseudogene))
